Organism: Homo sapiens
Source: Rat Genome Database disease ontology annotations
Evidence codes: IAGP association of genotype and phenotype

Genes annotated directly (1):
- PTPA (protein phosphatase 2 phosphatase activator): IAGP from ClinVar; IAGP from OMIM

Disease: Parkinson's disease 25
An early-onset Parkinson's disease characterized by mild to moderately impaired intellectual development that has material basis in homozygous or compound heterozygous mutation in the PTPA gene on chromosome 9q34.11.
Identifier: DOID:0070486
Synonyms: autosomal recessive early-onset Parkinson disease 25 with impaired intellectual development; PARK25
Parent terms: is a autosomal recessive disease; is a early-onset Parkinson's disease; is a intellectual disability
